Organism: Homo sapiens
Source: miEAA, miRTarBase mature

microRNAs (38):
hsa-miR-1287-5p, hsa-miR-136-5p, hsa-miR-16-5p, hsa-miR-2115-5p, hsa-miR-24-3p, hsa-miR-3135b, hsa-miR-3145-3p, hsa-miR-3190-5p, hsa-miR-329-3p, hsa-miR-362-3p, hsa-miR-374a-5p, hsa-miR-374b-5p, hsa-miR-378j, hsa-miR-3926, hsa-miR-3941, hsa-miR-3977, hsa-miR-4421, hsa-miR-4452, hsa-miR-4699-5p, hsa-miR-489-3p, hsa-miR-514a-3p, hsa-miR-514b-3p, hsa-miR-516a-3p, hsa-miR-516b-3p, hsa-miR-548ag,
hsa-miR-548ai, hsa-miR-548ba, hsa-miR-548s, hsa-miR-5699-3p, hsa-miR-570-5p, hsa-miR-603, hsa-miR-6748-3p, hsa-miR-6839-5p, hsa-miR-6844, hsa-miR-6849-3p, hsa-miR-7152-5p, hsa-miR-7162-5p, hsa-miR-8485

microRNA set: LAMTOR3
